GZF1 human tf ARCHS4 coexpression
Homo sapiens, Enrichr library ARCHS4 TFs Coexp

Set type: genes whose expression correlates most with the named gene across public RNA-seq samples
Resource: http://amp.pharm.mssm.edu/archs4

Genes (299):
LYSMD3, AP1B1, ATP2B1, NBR1, FAM168B, ZNF24, GPCPD1, ATP2C1, LRRC37A15P, PLEKHO2, RP11-674I16.1, ASXL1, XPOT, ZFP36, DDB1, SLC38A2, MTHFD1L, NFKBIA, CSGALNACT2, STAP1, CLEC18B, ATP11B, ETF1, RCOR1, SNX18,
VASH1, THBD, TJP2, RNF139, GYG1, EMILIN2, PHF8, ATXN7L3, KDM5D, LIMS2, BTAF1, TET3, JMJD6, CDK12, MAP3K8, RBM12, RGS1, ANGEL1, DCAF4L2, BTBD1, RP4-635A23.3, DYRK1A, FOS, ETV3, PTTG2,
SEC23IP, TRIB1, HNRNPMP1, CLTC, WDFY4, SHTN1, EXOC8, RP13-492C18.2, PRND, CD83, RP11-392E22.5, AGFG1, AKAP17A, DUSP1, USP36, OSGIN2, HTT, ZXDA, HNRNPL, BHLHE40, FBXO28, RAD23B, HMGXB3, CEP85L, DERL1,
UBQLN1, PCF11, RAB35, STRN, TICRR, FKBP15, DHX9, TRIP12, HPGDS, RANBP2, UBP1, CH507-9B2.1, CCNT1, HBEGF, PPM1D, ZDHHC5, CBX4, FEM1B, OTUD4, DDX42, ECPAS, ZBTB49, DNASE1L1, SEC61A1, ST13,
SLC38A10, CHERP, NOP9, URB2, SF1, NUP153, UPF1, LRPPRC, WT1, BLTP2, CAB39, SUPT6H, SPOPL, OXSR1, ZBTB1, LNPEP, PPTC7, PER1, AHR, SNX19, SMCR8, SH3TC1, CLCN3, SGK1, DENND4B,
TNFRSF10B, ANAPC1, BMI1, RP13-39P12.2, MADD, NR4A3, CH507-42P11.8, CMTM1, PICALM, SESN2, KHNYN, IFRD1, ELL, SETD1B, KLHL2, KDM3A, PURB, EP300, DHX38, RXRB, HPS3, INHA, MTMR4, PPP1R9B, RP11-95M15.2,
RANBP9, PIK3R1, PIP5K1A, IER5, DCAF4L1, JOSD1, TATDN2, TLK2, TRAPPC10, ZC3H12A, CLEC18A, PGAM1P2, COPS2, TBC1D1, ZFP91, PDK3, MYO9B, KIAA1549L, MEF2D, HAPSTR1, TAMALIN, CLK1, MGAT5, RELT, RNF169,
MATR3, PLEKHM2, PRSS53, TACC1, KLHL15, RB1CC1, TMEM26, SERPINF1, EPC1, GAB2, BRPF1, DOCK2, RLIM, IST1, GS1-124K5.12, MED13, RNF40, CXCR4, TLE3, PPP1R15A, SMYD2, JUNB, HSPA9, MEX3C, GNA12,
SMAD7, GGA3, TRAF3, BTNL2, BRD2, SMURF1, USP12, TOE1, MAML1, USP19, ARL5B, APH1B, DENND5A, MCL1, EIF4G1, SUPT5H, KDM2A, EIF5, PI4K2A, ACIN1, PPM1M, ARL8A, CANX, KLF10, GNA13,
UBTF, SLC30A1, PRNP, NPC1, ATXN1L, KDM5C, CSRNP1, MAFG, FBRS, KLF6, WDR26, KAT2A, ATF4, UBR5, ETNK2, CTAGE7P, BTG2, TNFAIP3, MED13L, GPR183, RHOB, RALGAPB, FOSL2, HECTD1, IL11RA,
SLC25A25, PPP1R15B, KLF4, OTUD1, RP1-130H16.18, BCL2L11, TREM1, NUFIP2, USP32, ITPRIP, AMHR2, SH2B3, CDKN1B, USP7, ARFGEF2, ZFAND5, ZNF217, DDX3X, WDR45B, KLF13, PTPRE, RP11-167N4.4, UBC, PPIF, SP3,
PEX5, AC069282.6, CLCNKA, ZBTB18, PDE4D, HCG4P11, DDX24, PFKFB3, PITRM1, FAM13B, NLRP3, NR4A2, KLF11, FAM53C, PPP4R3A, RAPGEF1, IKZF5, FOSB, ATP13A3, OSM, NRROS, EPC2, ZBTB2, SERPINA5
